Disease: lymphangioma
Species: Danio rerio
Database: Alliance of Genome Resources disease annotations
Description: A benign vascular tumor that is composed of dilated lymphatic channels.
Identifier: DOID:1475
Synonyms: benign lymphangioma; Cavernous Lymphangioma; cavernous lymphangiomas; congenital lymphangioma; Lymphangioendothelioma; Lymphangioendotheliomas
Parent terms: is a benign vascular tumor; is a Lymphatic Vessel Tumors
Child terms with annotated genes: colonic benign neoplasm (9)
Evidence codes: IEA electronic annotation

Associated genes (2):
- flt4 (fms related receptor tyrosine kinase 4): marker via orthology, IEA based on FLT4 (Hsa)
- kdr (kinase insert domain receptor (a type III receptor tyrosine kinase)): marker via orthology, IEA based on KDR (Hsa)

Further genes annotated to more specific terms (9):
axin2, ccnd1, ccnd2a, ccnd2b, chka, rac1a, rac1b, rbp4, tet2
